# RPL17

Organism: Homo sapiens
Source: miEAA, miRTarBase mature

microRNAs (6):
hsa-miR-20b-5p, hsa-miR-519d-3p, hsa-miR-17-5p, hsa-miR-93-5p, hsa-miR-106b-5p, hsa-miR-20a-5p
